Organism: Homo sapiens
Source: Harmonizome dataset DepMap CRISPR Gene Dependency
Set type: cell line
Association: gene-cell line associations by sensitivity of cell line to gene knockdown
Measurement: relative cell proliferation

Genes (824):
SMPD2, SIRPG, ABHD12, ZFP64, DDHD2, HGH1, PSIP1, CSPP1, JMJD1C, FBXO32, VPS37B, ZFP36, FLT3, SFMBT2, ZNF395, FAM86B2, TMEM164, SIK3, EPN1, DYNLT2, JADE2, RESF1, TBCK, GFI1, PHF14,
AFF3, NCKAP1L, SEC14L1, ZBTB33, CD93, CIMAP1D, CBL, SOX12, WSB1, BTN2A2, IRF8, LRRC4B, CLDN1, MICU1, SERPINB1, DXO, FANCG, MEIS1, MAML1, CFD, ECE1, MEF2D, FOXH1, RPS6KA1, TG,
MRTFA, TMEM259, SLC9A1, EPS15, GCM2, ULBP1, DACH1, CHRAC1, PRKAA1, ARRDC5, CDPF1, STAT5B, IRAK1BP1, DOCK10, PDLIM2, TRIM24, PFKL, TARBP1, AFF1, MEF2C, TCEA1, FHIP2B, TCF12, ARHGAP45, CD37,
DENND4A, NCALD, SPI1, RFPL1, UBASH3B, STRADA, PEDS1, NAPSA, MBD2, TREML2, LPCAT4, CRH, DDIT4, CEBPA, SERPINE3, ING5, SLC52A2, SLC8B1, NARF, NEMP1, RRAS, MROH6, TOP2B, ATP8B3, RABEP2,
BCL11A, H4C13, C16orf54, TMX1, ALOX12, DEPDC5, IKZF1, CST2, NSMAF, CNOT4, MEA1, OR2T29, TCF3, RBM26, IQGAP3, CCL4, PNOC, CCL3L3, FAM174C, GAB2, TRIM33, MED13L, VN1R4, NEU1, ALAD,
DOK2, RPS27L, SRPK1, HDAC8, JPH1, ANAPC7, WDR37, OR2J3, UCHL3, SLC5A3, MAP3K20, ACBD3, RRBP1, SAP30, SMARCD2, ABCC1, C22orf15, MPND, VENTX, TMEM87A, PLAGL2, C10orf88, MDK, GDF6, IMPA2,
TPGS1, CPE, CBARP, PRKAB1, C1QTNF9B, MAGEF1, PHF11, LYPLA1, GALE, NAPRT, MYPOP, STEAP3, CA2, FAM110B, TATDN2, COA4, IER5, OR51F2, EEIG2, SLC30A10, PARP10, ATXN2L, TMEM69, AP1G1, TMEM200B,
TMEM276, P4HB, CLEC11A, WDR44, NPRL2, GPR32, USP22, LRWD1, ZNF155, TBC1D9B, CDK13, ALAS1, PLOD3, RNF43, CLK3, ARMH3, EDRF1, APOC1, RBM7, GABRA4, DCAF16, UROS, MMP23B, SUPT7L, GSS,
HLA-C, CYP2A13, STAT5A, MLLT10, ZMYM4, CITED2, SIMC1, XPO6, FBXO7, SH3GL1, HMBS, ACSL4, LRRC56, COQ10B, BCL2, FANCA, ATG4B, FANCL, HR, CNP, RNF151, PSG8, C3orf22, PDE7A, SELENOM,
CYB5R2, ESYT2, SVEP1, BRICD5, HILPDA, FANCE, CYP4F11, MARCHF6, ZNF771, TMEM208, RAB5C, OR10H1, GNG5, TPRG1L, STK35, ABI1, MKNK2, DPH5, MBOAT7, HDGFL2, GLI4, SH3BP1, SPATA45, RALGAPA2, GPRIN2,
TNFRSF10A, CDKN1C, BRD9, SPRN, TSR3, RNF139, FANCC, SLC71A1, CCL3, RPS6KA2, PSG2, GALM, PPP1R21, CCNL2, CACUL1, MON2, SPAG7, R3HDM1, TRAPPC10, TRPA1, AGFG1, CERT1, ICOSLG, IRF2BP2, NLRP2,
CNN1, CGAS, LPP, LRP12, SDCBP, CHMP4C, PRR22, HECTD3, LIN7B, HSPA4, CYP4F12, OR2T27, CBY3, LOXL2, FLYWCH2, KAT6A, TEX14, MORC3, TESK1, H2BC14, CTDSPL2, ANP32B, LRP8, IWS1, OR2M7,
GTF2H5, EID2B, SP3, MSC, ABHD3, AZU1, DIXDC1, ENPP2, HEATR5B, NKX2-5, RPS6KB1, CDH23, GATAD1, H3C7, LANCL3, RUNX2, OR2T35, GGCT, BORCS6, DESI1, CASP4, SLC39A4, PITPNM2, ADRA2C, BORCS7,
PAPOLA, KIAA1614, RAB33B, FANCF, HSD17B1, EMSY, GPIHBP1, PTOV1, ATP6V0E1, UBE2T, LIPT2, ZNF655, OR1D5, AP1M1, CNEP1R1, NR2F6, RBM34, PAGR1, MAZ, LGALS7B, DUSP12, GAPVD1, EIF2AK4, CPNE7, ARPC1B,
CUTA, ZNF679, MFSD2A, LTB4R2, ZNF705B, TNF, AQP12B, KMT2A, BRIP1, PPP1R27, ZSWIM8, SSC5D, AKT2, G3BP2, MBNL1, IREB2, MTF1, PLAT, PLAUR, BORCS8, GH1, ATG7, MYB, BCL2L13, ARRDC4,
PLEKHH3, TPM3, ZBTB44, SP1, RNF6, LAIR2, ROCK1, HOXA10, EMC6, SLC38A6, LIPT1, MNT, FOXL2NB, ZNF764, SHARPIN, NSUN5, RASIP1, PLCE1, NCLN, IGFBP4, AQP10, PSPC1, RBM5, RUNDC1, SLCO5A1,
FUT4, ACOT13, CTSA, LAT2, ZCCHC2, CHD7, EMC8, MOS, PPCDC, XKR7, SPTY2D1, SERHL2, MTA2, IRF2BPL, OR5K1, MGAT4B, INAVA, HIF1A, SMAGP, IL22RA1, LEO1, TBC1D12, FANCI, MMD, CPOX,
ENC1, HTRA2, FLI1, ACKR4, ABHD16A, TERT, VPS8, S1PR4, ITGAE, TBC1D14, PPL, ITM2B, RALGAPB, ATP5MGL, LPCAT3, MAN2A1, PIM1, DDX17, ZNF253, TCF7, ABHD5, G6PC3, PNMA6A, ZDHHC17, CDC34,
PRAG1, ENSA, JUND, LILRA5, MRGPRX3, STPG3, ULBP2, COQ7, RCC2, ARHGEF1, PDZK1, RCOR1, MED25, AIPL1, PET117, RP9, XRCC4, PLG, IRF9, ATP1A3, ARL6IP5, CNOT11, MFHAS1, FCHO1, AMH,
MUC20, FRMD7, C1orf216, ZFP36L2, TMEM41A, KBTBD11, MAPK6, RBM6, URAD, CCND3, GIGYF1, FUZ, PDXK, RHOF, MED15, EIF4EBP2, CBFB, MTCH2, PBX3, MFSD1, TSC2, TBCCD1, TRIP10, PRDX2, CCND2,
DAZAP1, DDX31, FAAP100, ELOVL1, ACRBP, ADAM21, TMEM240, KCNQ5, ATP2B1, KRT4, ZEB2, GRAP2, ZGLP1, RBM15, TMEM187, CCDC9, OR51M1, PFKFB4, WASHC2C, SYNCRIP, CHAMP1, ACD, ANO5, PGM5, SPPL3,
LDLR, BLCAP, S100A4, DELE1, P4HTM, CNTNAP3B, PPM1D, MDM4, NDUFS3, H2BC17, PSMF1, DKKL1, CA11, ANKHD1, CSTF2T, POLD4, IL17RA, CATSPER1, FABP1, SCRN2, MAP3K12, SIGLEC12, SLFN12, SPRYD3, RIMBP3,
KLHDC2, OXLD1, ZNF646, SLC9D1, FAM135B, SEC31A, AHRR, RNF39, CYBC1, MOB3A, PAXIP1, GOT2, TADA2B, PARP8, CLK1, PTP4A3, TLCD3A, DYRK1A, SMARCC1, MLLT6, PSME1, GDF11, KMT5C, ATP1B3, FGF22,
S100A11, BRK1, SLFN12L, UBE2R2, PSG11, RHOBTB2, ATRX, TMEM86B, MVB12A, C1QTNF9, NDUFV2, PCNP, TMEM97, NAA11, CHCHD3, DPH2, FUCA1, CYP2A6, FOSL2, SORBS3, TSC1, ABHD11, SIGLEC11, CD52, BAG2,
PIWIL2, ADH1B, GLTP, ICAM5, C2CD2, TGFBRAP1, RAC2, GATD1, GNB1, TADA1, VDAC2, RANGRF, STK11, RAX2, ENTREP3, ZNF398, CRIM1, KAT2A, HOXA7, TSNARE1, CCDC144A, ZFYVE28, BRPF1, ERCC4, SECTM1,
SMDT1, NDUFC1, TMC8, CFB, ANKFY1, CERS2, SLC12A6, RAC3, TFAP4, BAZ1B, EXOC6, GORASP1, SUPT20H, REM1, KNG1, PIK3CD, ERBIN, NDUFS4, VEZF1, C8orf82, OAF, PDS5A, ZFAND2B, RBM12, KRT33A,
ADNP2, SIGLEC10, ITPK1, STAU1, HOXC9, MTSS2, ACADM, VSIG10L, RAB4B, HTR7, UBE2J2, C11orf71, GOLGA8M, CAB39, MDH2, FRMD3, LCN12, MYH14, KCTD20, AQP5, RSRC2, COMMD3, SREBF1, ZFAND3, STK17B,
ANAPC16, RFXAP, EML2, RMI2, HLA-F, KAT7, RAB26, AKAP1, VMA21, CYB5B, MYL6B, DTX2, ZFP57, VEGFA, DGKZ, CYB5R5, TUBA4A, ZMYND8, GBA1, B3GAT2, HMG20A, LEPROT, CLSTN1, USP1, KDELR1,
ABHD16B, CCNT1, SH3BGRL, SSC4D, KRTAP4-3, NAIF1, RUNDC3A, CCDC34, HIPK1, SNTB1, PNPLA2, FBXO11, COX15, MAG, INAFM1, H3C2, MEN1, MCM8, STAG2, PVRIG, CCDC127, ZNF506, PROZ, LZTR1, SRRD,
HNRNPAB, KRTAP5-9, NUDT3, TMEM91, SELENOP, SDHA, OR6C76, HS6ST2, RFWD3, TRHDE, PRDM15, FGD5, ARHGEF5, ACOT4, RNASEH2C, SLC66A2, PRR3, PPIAL4G, MMGT1, PLPPR3, CAND2, RNF11, NDUFB2, SMARCD1, DLD,
CTNS, RPIA, BAZ2B, DEF8, PDCD6, PCMTD1, CYP11B2, SLC35D3, HLA-A, RDH5, RABIF, ETHE1, HNRNPA2B1, TM9SF2, TMEM135, H3-3B, SLC35E2B, CRYBG1, SMIM2, UBE2F, PDSS1, PI4KB, ZNF587, WNT1, SREK1,
ZNF622, MLX, ARF1, KXD1, PPP1R3G, MTARC1, SOX30, SLAMF7, AGO2, DNAAF9, YLPM1, OR8A1, HPX, SLC13A3, C9orf50, ATP6V0A2, CHTF18, DRAP1, ZC3H15, DNAJB2, OR1E2, NDUFAF7, CCDC137, HEATR3, SNX33,
HEMK2, GLRX3, PYROXD2, PRODH2, TAF5L, TADA3, OR2J2, UBE3C, RMDN1, NFATC4, MAP3K21, MPZL3, OR2T2, SCO1, DOP1A, NME3, SLC7A5, CASP1, N4BP3, TMEM147, OR8D4, N4BP2L2, TGFB2, IFT122

Gene list: MOLM13
Link: https://depmap.org/portal/cell_line/ACH-000362
